Kinase: RET (ret proto-oncogene)
Organism: Homo sapiens
Source: KEA3, mentha library
Content: binding partners from mentha

Interacting proteins (54):
- CTNND1 (catenin delta 1)
- NRTN (neurturin)
- DUSP26 (dual specificity phosphatase 26)
- ZBTB48 (zinc finger and BTB domain containing 48)
- GAB1 (GRB2 associated binding protein 1)
- SHC1 (SHC adaptor protein 1)
- KYNU (kynureninase)
- MCRS1 (microspherule protein 1)
- DOK4 (docking protein 4)
- FAU (FAU ubiquitin like and ribosomal protein S30 fusion)
- DOK6 (docking protein 6)
- SYNCRIP (synaptotagmin binding cytoplasmic RNA interacting protein)
- LRRK1 (leucine rich repeat kinase 1)
- NTRK1 (neurotrophic receptor tyrosine kinase 1)
- PTK2 (protein tyrosine kinase 2)
- STAT3 (signal transducer and activator of transcription 3)
- IKBKG (inhibitor of nuclear factor kappa B kinase regulatory subunit gamma)
- PLCG1 (phospholipase C gamma 1)
- HNRNPD (heterogeneous nuclear ribonucleoprotein D)
- AIP (AHR interacting HSP90 co-chaperone)
- GRB2 (growth factor receptor bound protein 2)
- EGFR (epidermal growth factor receptor)
- BAG6 (BAG cochaperone 6)
- SGTB (small glutamine rich tetratricopeptide repeat co-chaperone beta)
- CBL (Cbl proto-oncogene)
- ZCCHC8 (zinc finger CCHC-type containing 8)
- PTPRR (protein tyrosine phosphatase receptor type R)
- PTPRF (protein tyrosine phosphatase receptor type F)
- FRS2 (fibroblast growth factor receptor substrate 2)
- HSP90AB1 (heat shock protein 90 alpha family class B member 1)
- HSP90AA1 (heat shock protein 90 alpha family class A member 1)
- H3C12 (H3 clustered histone 12)
- CBLC (Cbl proto-oncogene C)
- ICE2 (interactor of little elongation complex ELL subunit 2)
- CRK (CRK proto-oncogene, adaptor protein)
- GAS1 (growth arrest specific 1)
- SRC (SRC proto-oncogene, non-receptor tyrosine kinase)
- RET (ret proto-oncogene)
- TXNL4A (thioredoxin like 4A)
- GRB10 (growth factor receptor bound protein 10)
- GRB7 (growth factor receptor bound protein 7)
- MAPK1 (mitogen-activated protein kinase 1)
- DOK2 (docking protein 2)
- CASP3 (caspase 3)
- DOK5 (docking protein 5)
- NOTCH2NLA (notch 2 N-terminal like A)
- DOK1 (docking protein 1)
- GFRA1 (GDNF family receptor alpha 1)
- SORT1 (sortilin 1)
- MAPK3 (mitogen-activated protein kinase 3)
- NOTCH3 (notch receptor 3)
- PKM (pyruvate kinase M1/2)
- SOS1 (SOS Ras/Rac guanine nucleotide exchange factor 1)
- PDLIM7 (PDZ and LIM domain 7)
